GTF2B (part 3 of 3)
Homo sapiens, Harmonizome dataset ENCODE Transcription Factor Targets

general transcription factor IIB. This gene encodes the general transcription factor IIB, one of the ubiquitous factors required for transcription initiation by RNA polymerase II. The protein localizes to the nucleus where it forms a complex (the DAB complex) with transcription factors IID and IIA. Transcription factor IIB serves as a bridge between IID, the factor which initially recognizes the promoter sequence, and RNA polymerase II. [provided by RefSeq, Jul 2008] (NCBI Entrez Gene Database, 2959)

Link: http://www.ncbi.nlm.nih.gov/gene/2959
Set type: transcription factor
Association: target gene-transcription factor associations by binding of transcription factor near transcription start site of gene
Measurement: transcription factor DNA-binding by ChIP-seq

Genes, continued:
ZCCHC3, LRG1, NR1H2, ZNF77, H2AC7, EMP3, CERT1, PSMD12, TOMM40L, PSMD10, RBBP6, RAB34, FLYWCH2, ST7, BTBD1, SF3B4, STAU1, GPR137, TMEM101, MRPL20, PUS1, EFHB, TPRN, SLC18B1, LETM1,
BRIX1, VKORC1, GPBP1L1, TMEM165, SKP1, GRAMD1A, HIGD2B, NPC1, TUBGCP3, RNF216, KCTD7, YBX1, DDX28, PLAGL2, ZC3H7A, TUBG1, OIP5, KARS1, ATAD2B, GUF1, DNAJC27-AS1, NFIA, CTPS1, COXFA4, MEAF6,
MRS2, SLC25A25, MLLT6, DKC1, TRMT112, FXR1, TPX2, FASTKD4, CHP1, MRPS24, TNFRSF10A, UBE2K, SLC25A14, RPS6KA4, COPG1, CUL3, ZNF589, VTA1, DICER1, PML, VPS26A, MT2A, NMNAT1, GPATCH8, METTL8,
SETD1A, CAMTA1, SYF2, UBL5, FIBP, MAK, MCM6, CCDC25, ATAD1, CHCHD2, ERP29, GABPA, ABCE1, USP7, GTF2H5, GSK3A, LOC728743, DCUN1D3, NUP62, MRPL32, RSRC2, BOD1L1, LRRC8B, DCK, BEST1,
ZNF507, MED14, MIB1, NDUFV3, BZW2, ARPC4, CDC42BPA, YTHDC1, CENPQ, PDCD7, ZNF43, COA6, ATP5MF-PTCD1, PCLAF, SLC11A2, ZNF260, SMIM7, QSOX1, THOC1, DLEU2, XIAP, EP400P1, DSCC1, CSPP1, KCNK5,
NTAQ1, XRN1, DDX19A, MEF2A, POLR1D, YARS1, RPA2, CCN1, NUP54, SLC50A1, MTMR12, HDAC1, MIR423, VTRNA1-2, APOLD1, PDSS2, MIR182, ARPC5, PIBF1, TANGO6, WTAP, SOD2, ZDHHC4, LRPAP1, LOC100288069,
SETD1B, C5AR2, LMNA, RPS13, ZNF487, ZMYM5, WDR12, TRA2B, LOC100507053, CSTF2T, HMGN4, TTC27, IWS1, MIR663A, MTHFD1, H2BC15, WDR13, PPIE, SPG11, NAA25, KLHDC10, ZSCAN32, POLG, RNASEH1, THOC2,
SMARCD2, ZNF830, DERL2, NCOA4, INO80C, ANKHD1, TMEM183BP, CROT, DNAJC9-AS1, ZNF561, SNORD28, E2F2, MYSM1, ATP5IF1, ATG14, COPS3, ZNF668, CABLES2, ALG13, AIP, ISG20L2, MUC1, SNORA57, EPHX1, WASF2,
AMN1, APTX, NUFIP1, STC2, EIF2B1, CDC42SE2, NUF2, TIMM29, FIZ1, TTC31, ANXA11, H2BC5, PSMD5, KCTD13, CCNB1, EIF4G1, CDK5RAP2, KLHL22, ZNF497, PRC1, ZNF496, NUDT1, TMEM100, VCPKMT, UBXN2A,
TRIM38, PDXP, OCEL1, PIK3IP1, SLC25A5, HIPK1, NAT10, C8orf44-SGK3, XPO1, INO80D, HMGN1, RMND1, SAMTOR, ZNF684, MTR, TTC23L, IFNGR1, CUL9, TRPC4AP, CREB3L4, PATL1, ODF2, CSNK2A1, EIF3K, RAB3GAP2,
SEMA4B, MPLKIP, AZI2, PSMB10, RSPH3, FAM222B, B3GNT5, MAFA, RPL7A, PLEKHH1, CTCF, UNC13D, LRBA, SCCPDH, JMJD6, KHDC4, IDI1, LRR1, LOC391322, MYNN, CFLAR, SLC19A2, ITCH, ARF1, LOC374443,
JKAMP, ASH1L, ZNF138, SNORA48, ASB16-AS1, ANKRD54, TOMM70, NAP1L4, SFXN4, MIR3655, DDRGK1, SLC25A17, FRS2, LIAS, UBXN10, NFYC, TUSC3, NHERF1, RECQL5, LOC153684, SLC38A10, EIF4EBP2, ATP6V1C1, SPRED2, NAA38,
KATNBL1, APPL1, GATD3, CDK4, ABHD3, DUSP28, VEGFA, INTS10, KLC4, RNASET2, XPR1, GIPR, XRCC2, DRC9, DBNL, GATB, GANC, DUS4L, HES4, CD99L2, HARS1, MRTO4, TMEM187, ARL4A, ZNF2,
XBP1, PHYH, WDR25, MIR3667HG, TOP2A, P4HA1, RIMOC1, ERCC6L, MYB, SCRN2, VCL, MDH1, ESD, PDCD11, PRIM2, KCNQ1OT1, SDHAF2, MIR3651, H4C2, ZUP1, ABHD15, BLTP3B, UPF1, CEP135, RPL36AL,
ASCC3, CASD1, CHPT1, ANKRD9, P4HA2, SRP9, HIF1A-AS2, MATCAP2, IGF2BP1, SHB, H2BC21, ELOA, THAP7-AS1, THUMPD1, FGF5, NCOA6, COX4I1, ODR4, TAF5, SNORD25, LRRFIP2, ARG2, TMEM59, FBXO8, MIMS1,
DYNC2I2, SRFBP1, ZNF562, URB1-DT, ETFDH, MYC, PNPLA8, COPB2, NOM1, TMEM242, GPALPP1, MIR3945, WT1, NIT1, PIGP, ZSCAN22, BCL2L2-PABPN1, IRF2BPL, PIGC, HMGN3, TAF1B, TNFRSF8, UBE2D2, KLHL21, CEP152,
S100Z, LARS2, GFPT1, HADHB, PTDSS1, TGOLN2, CEP76, PSMD8, NOL8, NHLRC4, SMARCA2, LOC652276, DDX54, MAML2, FNIP1, CHST10, EMC7, ZBTB33, EIF4A1, AARS2, MINDY1, SLC25A3, ETFRF1, RNF40, CBLN3,
RPS21, H4C5, SLCO1A2, PRPF8, THUMPD2, PTEN, P4HB, PYCR2, MIR3939, UBAP2, PIGW, BTG1, KAT2B, MCCC2, SLC22A4, SNAP47, IBA57, AP1G1, LTV1, SNORD43, CTTN, SUPT7L, ATP6V1E1, EIF3D, CAPN15,
MBOAT1, LYSMD3, RABGAP1, CIRBP, TOB1, TICAM1, SAMD8, MEIS2, RPS23, TECPR2, ZNF644, RNF138, MANEA, PARP1, SDSL, ARID1B, TPI1P2, MCTS1, NEU3, SCAMP2, MRPL55, EIF2A, FBXO22, P3H3, MIR21,
RNF38, FDXACB1, CDC50A, ACTR1B, NOP14, RWDD1, ZNF878, ZNF41, NBEAL2, PTK2, TERF2, CENPL, ANKZF1, PHF2P1, PGRMC2, TIFA, ZNF346, BLOC1S2, RCBTB2, FOSL1, ALG2, SRP54, TRIM13, ATP5MC2, FLAD1,
PHLDB1, PITHD1, TMEM259, SRSF1, DELE1, FBXO24, EFEMP2, NAMPT, ZNF391, PHF8, N4BP1, NFKB1, LAMP1, LONRF1, TOR4A, ITGB5, ATF1, PPM1L, ALG3, EPB41L4A-AS1, ZBTB3, MRPS17, KIF23, MRPS18A, SF3B2,
MRPS28, DDIAS, GSTP1, CACYBP, MBD6, PNRC1, NDUFA1, MIA2, BORCS7-ASMT, SLC30A6, SH3BGRL, UCHL5, FBXO46, PHLDA1, SLC4A1AP, PCCA, SDHAF3, HMGB2, UBR7, RMI1, XTBD1, COMMD3, VPS11, AP1G2, TMCC1,
ETF1, MED12, ATP5MC3, SURF6, KRT10-AS1, CHD9, MRPL58, ST20, GABPB1-IT1, METTL5, CPOX, PBRM1, POLK, CATSPER2P1, NMI, CYB5R5, XRCC5, DMAC2L, H3C7, JOSD1, NECAP1, NTPCR, SEM1, ZNF181, B9D2,
NME1, EZH1, ZNF431, INPP5A, NSD1, INSIG1, POLH, OSBPL3, TIMM10B, ZNF621, CAHM, SELENOW, NAA80, WDPCP, BEND3, CLTC, NUDT4, SNORD49B, UTP15, CNOT9, SUPV3L1, SERP1, CFL1P1, HMX3, PIH1D1,
PKN2, UAP1, NEDD8, SIRT1, POLR2C, REEP4, LOC100270746, ZNF669, KIZ, C6orf89, SNORD30, FAM76B, MYL4, TMEM14B, GPR160, ZNF343, ZYG11B, DIDO1, THSD1P1, RBM22, EIF3I, RABIF, ARPP19, ATG9A, HOXC4,
CCAR1, RNF187, CENPH, MRPS33, TIMELESS, SERTAD2, TPP2, TMEM64, CYREN, HSPA5, EMG1, MIR3143, FASTKD5, WDR33, PUS7, RAB28, PTCD2, RNU11, ANAPC1, MRPL21, H4C11, PEDS1, CHRNA5, CENPI, CMPK1,
LSM3, POT1, METAP2, FAM114A1, PRKAR2A, UBE2Q1, PORCN, IFI30, TRAPPC4, ZNF451, SNHG29, HCG25, C16orf95, SF3B1, ZNF767P, RAP1GDS1, RELCH, TBC1D22B, MSX1, ARSB, TRIP4, B2M, SF3A3, ACTMAP, RHOA,
CUX1, FKBP3, ZNHIT3, EIF2AK2, MTMR10, SBDS, USE1, KLHL20, POLG2, CCNK, MRPL36, MIR200C, ADSS2, C9orf40, PEX6, LAMB2, SNF8, TRA2A, ZNF248, DNAJB1, EIF1AD, MTMR2, TAF10, NRBF2, RTEL1,
ILF3, ZNF846, TBC1D10C, FOXJ2, ACOT7, LOC100507564, KIDINS220, FHL3, CFH, STAT2, HEXA-AS1, TOR3A, SETD2, CARD8, ZNF280A, STK26, PSMG1, CLASP1, SPRTN, CNST, TTI1, NOL10, AIMP1, ATP1B2, RALGAPB,
RIOK3, FSD1L, SUPT6H, TIGD6, DBT, COQ8A, ZBTB6, FTL, CIRSR, NAA50, MED7, SMC4, POLR2A, UBE2Q2P1, WIPI2, BRF2, LAMP2, SMARCC2, CEP43, C5orf24, TCP1, ADAT2, TBC1D5, TALDO1, ZFC3H1,
EPS15, PPP3CC, SMARCB1, MACC1, GCC2, EDEM3, CFL1, RPS26, DCXR, SPTY2D1, ALDH2, HSPD1, MSANTD3, REV1, NUSAP1, TCF12, ZNF410, TRIM35, DEGS1, UNC79, BLTP3A, PTBP3, SIVA1, PIGL, SDHC,
EIF3A, NIPSNAP3A, CCDC157, MOCS1, SAGE1, SLC16A1, LINC01547, BRK1, ST7L, LOC554206, TRAPPC6B, SRBD1, TDG, CTDSP1, LAMTOR4, AFF1, IBTK, CLNS1A, SEC14L1, RPL3, DAGLA, NT5DC2, SCO1, EID2, CCDC83,
ATF5, PPP2R5A, MORC2, PLIN3, TMEM38B, ACTN1, DHX29, STAG1, AIG1, GNRHR2, ARMH3, SYPL1, TGIF2, USP38, CYP51A1, TMEM62, MRPS21, SPICE1, TMF1, POLR1E, SELENOK, SOSTDC1, UBLCP1, SLC66A3, MEX3C,
MBD2, PAK1IP1, EXOG, BAP1, LRCH4, ENTREP3, IFT140, MYL12A, HEXIM1, PMS2P4, TMEM230, PRKAG1, NELFCD, PPP1R35, MBLAC2, LOC728739, ZNF670-ZNF695, CCDC150, MIR933, SURF4, LOC284865, LOC100507377, ZDHHC12, ST20-MTHFS, STAM,
YWHAQ, TBC1D7, ERGIC3, RPL7, INTS7, RPS5, COX10, KDM5A, PSRC1, ATG4C, NDUFC2-KCTD14, SAYSD1, ZNF143, GIN1, RPN1, BNIP1, PCM1, C11orf58, PARL, CPEB4, RBM28, CLN5, ZNF844, LMAN2, ERV3-1,
TRIP6, CFAP210, SUMO1, RNF26, TBC1D15, MIS12, DALRD3, LOC100132356, MTERF2, HSPA1L, FER, ARRB2, ERCC6L2-AS1, SPAG5, PREP, PPA1, RPL37, EDEM1, RPL5, ZNF675, CIRBP-AS1, COG1, LOC100630918, CYB561A3, NDUFA3,
USP33, PCNP, ATP11B, SLC25A21, NOL9, SNORA84, ZNF655, KAZALD1, SKA2, LGR4, ZRANB3, SNORA7A, AHCTF1, KIAA2013, ADGRV1, DPY30, EXTL2, PHF11, VPS35L, CNDP2, ITGAV, CSTF2, ZFAT, MZT2A, ACSL3,
PLEKHJ1, BCL2L12, SF3A2, HNRNPU, DEPDC1B, SKIC8, CPS1, PHGDH, MOGS, MIR3684, TMEM161A, ATP5MK, EEF1E1-BLOC1S5, TIRAP, KIF18B, TMOD3, MIR3190, PTPN11, KPNA6, CD63, PPP1R8, KIF20B, ERN1, TOE1, RAD23B,
SHQ1, ANKRD31, DUSP1, SH3BGRL2, RSL1D1, KYAT1, OVCA2, APH1B, C2orf68, ZNF695, RABGEF1, LAMTOR5, SCRN3, STK17B, ZNF101, RWDD4, TAF2, RCC1L, PSMA3, NUP160, NARS1, RAD54L, SF3A1, HSP90AB1, RDH10,
CNKSR3, LDHB, RAP1B, TM4SF19-DYNLT2B, ALG10, VMP1, PDZD8, EHHADH, DDX55, USP16, ZNHIT6, TTC14, YIF1B, ZNF526, SUPT5H, TRIM46, CINP, ZSCAN26, PGAP2, LBH, HMBOX1, KIAA1328, TBC1D2, CCDC18, MIR320A,
C18orf54, NADK, SLTM, PSMC1, ELL, KPNA2, RPS19BP1, TMEM231, ZNF622, UQCC2, C11orf65, CDKN2D, CLIC4, PIGB, TRMT6, CISD2, DDX52, CCDC32, DNAJC12, ZNF273, SLC26A2, SSRP1, BCKDHB, MIRLET7I, HGSNAT,
PLP2, LIG4, TCIRG1, RPL26, MARCHF7, SLC35F2, TMEM68, PMS2P1, SNHG10, DDX20, AP3B1, LRRC59, PIK3R2, FAM53C, HSPE1, CLPTM1, STKLD1, GDPGP1, SUMF1, SLC35A4, MRPL17, CASP2, LOC441666, EFCAB13, FKBP4,
DNAJC7, SMIM13, H2AC21, SETD9, PMAIP1, SRD5A3, HAPSTR1, PRDM10, NEK8, ANP32B, ZNF544, PIKFYVE, EFCAB7, OST4, CD2BP2, FRG1BP, NKIRAS1, AEN, CEP120, HNRNPA1L2, WASL, ZNF317, ZNF445, FAM3A, DDX42,
SRM, OXCT1, LOC100287944, JADE1, BDNF-AS, GOLT1B, TAF9, ANAPC16, POLB, SERPINH1, RPSA, SMC6, HIBADH, DIS3, MTOR, ELK4, FAM120AOS, GNAI3, TMEM256, NKAPP1, HS3ST3B1, KNTC1, ATP2B4, CDC25C, IKZF1,
ATP5F1C, ATXN2, CFDP1, SIAH2, ARMC1, ZBTB5, CAND1, SPPL2A, APEX2, SNHG8, KLHL12, KLHL42, RNF13, DENND6A, ATP6V1D, YWHAH-AS1, CMSS1, LRIG2, TMEM222, QRSL1, THNSL1, VPS28, KDM7A, TMEM167A, IMMP2L,
RPS6KA5, MED22, TPI1, SNORD101, RPL41, MDC1, ITGA5, REL, TM4SF19, NRIP1, ZC3H8, HSPA8, ARHGAP4, MIR632, TIMM17B, C9orf72, C1D, SRSF11, PEX3, ZNF768, FBXO11, ANAPC7, WDR59, ACAP2, RIOX1,
SIKE1, ALS2, TRMT5, FBXO38, RBM18, MIR4522, MRPS27, SLC43A3, ANKRD16, GLB1, HSF2, CTSC, C1QL4, GLRX2, NDUFB4, SMG7, KANSL2, HES1, CWC15, PPME1, YLPM1, RSF1, PPARGC1B, MEX3B, ZBED1,
EDC4, NENF, TXNL4B, NARF, MPZL1, LOC148709, HS2ST1, MSH3, PFN4, PGP, NCSTN, NCAPG, DYNLT4, STAG2, JUND, LAS1L, MAPK6, COA4, TRIM37, TMEM198B, RTEL1-TNFRSF6B, RBM14, CPLANE2, ZNF710, ANXA5,
TEN1, LOC113230, ILF2, SLC25A45, LOC654342, KDM1A, TNFRSF10A-DT, LDHA, IFITM1, ZNF207, CARS1, PLK4, NAA15, CEBPG, MON1A, RPS12, ALDH18A1, PHTF1, FBH1, MTHFD2L, MAPKAPK5-AS1, DPY19L4, YAE1, NCOA7, ERCC8,
LUC7L3, ZNF429, LANCL2, ZNF747, FERMT3, DICER1-AS1, H3C4, ST7-OT4, COX7C, TMEM185B, SDE2, PTTG1, JADE2, ATP1A1, RNF43, HMGCS1, ENY2, SNAI3, TDP2, MAEA, H2BC12, HSDL2, ATXN2L, PI4KB, MAPK8IP3,
RPL21, ZNF646, NCAPD3, FUNDC2, COQ5, YJU2, USP42, LOC100129917, NARS2, MECR, PHTF2, SNRPD1, TRAM2, LYL1, DDX49, RPLP1, TJP1, HNRNPDL, UXS1, MIR3652, CTNNB1, ANKRD13D, CLCC1, UBE4B, XRRA1,
PI4KA, ZNF398, MAP2K2, RPAP1, CLP1, SNORA3A, TOMM34, FIRRM, DENND1B, FANCL, ABHD17A, DNAI4, CCDC116, TMEM208, MRPL37, CHST11, MTCH2, BACC1, ZNF566, ZNF180, VMA12, PEDS1-UBE2V1, PPM1G, MIR3189, EIF4ENIF1,
DSTYK, LOC399815, CHPF2, TPTEP1, N4BP2, MED24, ZNF512, GPR107, UBALD2, MRPL1, LUC7L2, DTL, METAP1, CACNB3, MFAP1, UVSSA, STN1, BCDIN3D, PACSIN2, CA13, TBC1D14, EGLN2, PLEKHF2, RPL4, SKI,
SMIM14, RTTN, METTL17, USP49, PDE12, C2CD2L, PPM1F, POLR3GL, VPS13B, MCM3, CETN3, HIGD2A, NLN, SNORD58A, RPL31, HNRNPF, GSTK1, PIGZ, LGALS1, GGA3, DNAJC11, TRAF3IP2-AS1, SPATS2, BZW1, ARL2,
USP20, ACOX3, LOC100130691, DEDD, APLP2, BAGE3, IRF2BP2, COPS7A, EMC4, FAM117A, PSMA3-AS1, SMAD4, DEF6, IFNAR1, LRRC58, NCR3LG1, KCNC3, H3C12, ZDHHC6, NUP214, BCL2L11, ZNF518A, PMF1, TTLL13, OSBPL6,
DAP3, BBX, ASB7, MIR4651, AUNIP, GBA1LP, ZNF500, PDCD10, SLC35B3, VPS35, HDDC2, BCR, RALA, PCNX4, GCFC2, DSCR8, NIP7, TYW3, DCPH1, ATP2A2, KLHL23, BAHCC1, TOMM5, LOC100505549, RBFA,
RRBP1, MTRFR, GATC, TRMT2B, CD164, DLX1, PECR, PLEKHA8P1, JTB, PCIF1, RBMX, ACVRL1, ZBED5, KRT18, ATP5MF, CDC123, AP4E1, DLX2, MIR425, PPP4C, MED29, SUPT4H1, UNC50, H4C3, C9orf85,
MIR1908, SPTBN4, SLC25A40, ZNRD2, SKIC3, DMTF1, MIR19B1, SLC39A14, ADNP, UQCRQ, TMEM63A, FOXO4, SLC38A6, CCDC107, ARID4B, GTF3C2, USP39, LCA5, SNX11, NFKBID, PMS2P3, STRN3, HSPA4, PSCA, CHEK1,
SNORA16A, PEX11G, VAC14, FBXW7, NFU1, SRA1, TUBB2A, DLG5, AGAP3, PDCD6IP, ADAMTS6, MRPS12, EIF3M, RPL26L1, RNF34, SNORD55, EDRF1, KAT6B, TYW2, STYXL1, RAD50, LCP1, QPCTL, HPRT1, SCAF4,
DHX15, OAZ1, TTC9C, LOC728613, TP53RK, ZSWIM3, RPF2, ATP5MG, SPECC1L, PTGES3, ZNF764, FAM24B, WBP11, PALS1, TMX2, HMGXB4, BLOC1S5-TXNDC5, ZNF74, RTL8C, DDX23, H4C1, GOPC, SNORA26, RPS27L, SNORD12B,
H2AC17, NUDT2, RPRD1B, TIPRL, NNT, SLC25A4, TSSK6, ZNF565, PPIL1, C14orf93, EDEM2, SS18L1, MID1IP1, GLCE, HHEX, DBR1, HEATR1, NME4, DGUOK, REEP5, SNHG3, SERF2-C15ORF63, MTNAP1, RNF19B, SNORD45C,
NICN1, GABPB1, SLC39A8, MIR4754, MYCBP2, SCARNA2, VPS54, PCMT1, PARN, USP36, PTPA, CCDC28B, ANKIB1, ARHGEF25, WDR31, WDR77, NDUFB1, ANAPC4, NCOR1, NUBP1, MIR17, TIGD1, CA5BP1, ALKBH7, COTL1,
SNHG9, CIP2A, MIGA2, C11ORF48, TMEM164, APPL2, MED1, POFUT3, UBE2D4, SNORA71E, SCAMP1, RPS14, TINF2, RNF10, OGFOD3, RBM4, METTL16, MST1P2, ZKSCAN4, SLC9B1, CLCN3, FIP1L1, TEAD2, H2AX, FRA10AC1,
GALNT11, PPM1D, ZNF195, SNRPF, ST20-AS1, EIF5, CCNA2, ADI1, SRRT, HNRNPAB, AP5M1, SLC5A3, FKBP14, ANP32E, NDUFS5, DUS2, CWC27, TXNDC16, GNL3L, SREBF1, CCDC88A, RABGAP1L, TLE6, MUTYH, KIF27,
GCSH, MIR4716, MCM2, FAH, SKP2, PCBD2, DRC8, VIRMA, DNAJC3, OXSR1, TOP3B, NRDE2, CDKAL1, STT3A, ZNF197, TIAL1, H1-2, KLLN, TEAD1, GALT, FBXW11, MTRR, MTERF4, DPH7, SNRPG,
SLC25A36, RPS24, LOC100506746, TMEM234, CCDC163, PAFAH2, SND1, STARD4, SPRY2, GLYCTK, TBL1XR1, SLC39A9, OXA1L, CAPRIN1, TTC28-AS1, NCAPG2, ENSA, TRIAP1, ZNF44, LPXN, RPS3, RTCA, LOC730101, RNF32, HERC4,
DAG1, ZNF274, NUP153, ATP8B2, WDFY2, GTF2E1, BAIAP2, BRWD1, DNTTIP2, HEBP2, UCKL1, SMARCAD1, EMC6, ECSIT, RTN4, SRGN, ZPR1, TRIP11, ZKSCAN1, G2E3, TM2D1, SNORD46, PCBP2, SEC24B-AS1, WDFY3-AS2,
MIR3193, UBE2R2, NUDT8, SLC35A1, HINT3, C19orf48P, GPR176, NUP133, FAM227B, RLIM, CMAS, TMEM14C, UQCRC1, ASNSD1, TM9SF1, IKZF4, MAP4K4, MED13, NME3, LOC145783, UGP2, UBC, PTAR1, MAP1LC3B, FOS,
ZNF322, STMP1, USP40, KDELR3, B4GALT3, EOGT, GRK4, ANKRD13C, UBE2F-SCLY, EFHC1, HTATIP2, ISCU, NGRN, TMSB4X, BPNT1, TRNT1, ACO2, CDV3, MIR4740, CHRAC1, UTP20, MAP4, PROSER1, N4BP2L2, INPP5F,
CHEK2, CLDND2, DCAKD, MIR4434, SSBP1, HSD17B12, ACSS2, TRMT61B, POP4, C11orf24, ICMT, SNORD105, AP4S1, CLSPN, SYNGR4, EIF1, MEMO1, KIF2A, RASA1, UTP23, MPP1, COX18, FURIN, SMAD3, ZBTB37,
TSLIG3B, ZNF620, CATSPERD, PLRG1, SNAPC3, DROSHA, SNORA21, FAM124B, STRN, LENG8, SENP2, RETREG2, NUDT15, TRIM59, TRPC1, ARRDC1-AS1, ZDHHC17, PLSCR1, RTN4IP1, BBLN, EMSY, HIPK3, SFT2D1, IMMT, ZNF665,
HADHA, SCLY, MIR4453, CAAP1, PRKAA1, PRR11, PHF14, UBA3, SNORA70, FPGT, DYNLL1, SON, C21orf91, H4C8, TBX18, HSPA14, ALDH1B1, DUSP16, UGDH, CFAP418, ZNF280D, RNF151, TFG, SNX10, KRABD5,
HDAC11, BAGE, MIR3656, TTI2, SEMA4C, PPHLN1, PIEZO1, PHF10, SPACA5, UBXN8, PKP4, NAIF1, RAD51, ZWINT, GALNT2, MON1B, SAR1A, E2F7, DCAF1, ACAA1, EPB41, EZR, NUDCD2, CDK5, DESI1,
H2AC16, CEP57L1, TMEM17, HNRNPLL, ENTPD7, PHLDA2, SECISBP2, ALDH1A2, ZC3H3, CCNDBP1, ALG6, LRRC8A, TTC1, HNRNPUL1, PMS1, MALSU1, SYMPK, DLGAP5, ADPGK, POLR2B, LCMT1, SPTA1, MTIF3, WDR45, ZNF736,
ZFX, WSB1, ZFPL1, ENTPD3-AS1, SP3, MBNL1, WDR5B, SEC23B, ANKRD11, CENPF, MGME1, NKTR, SRSF9, SLC31A1, ST8SIA6, ZNF324, ZNF837, LIMA1, MAP3K7, NR1D2, SMPD1, ARL14EP, HSF2BP, CPSF7, SCYL2,
SH2B3, WARS1, MDM2, RPL15, SYAP1, TRIB3, QPRT, NCOA3, TEAD3, ARPC3, LDLR, RPS7, GINS3, TNFRSF1B, FOXJ3, PITPNB, NDUFS3, MIR3913-1, ZNF239, ATRAID, VASN, RFT1, NEIL2, TP53I3, CERS5,
COX19, GTF2E2, LINC01011, NDUFAF3, CDC6, CITED2, MTCP1, FBXO28, SAT1, TARDBP, MBD1, DHX34, NGLY1, TOPBP1, IPO13, TGIF2-RAB5IF, RELT, BECN1, MIR142, TICRR, DCAF7, HPS5, CEMP1, FBL, RPL19,
ZNF791, MIR4521, AGPS, IL4I1, TMED9, PPP3CB, PSMC3IP, CALM2, SNORA13, CIDECP1, EXOC8, ENOX2, CHCHD4, UQCRC2, HIPK2, CCDC57, KEAP1, TSR2, MED4, CNPPD1, ORAI1, CASC3, CBFB, ZNF573, CEP131,
TMOD2, ZCCHC7, EPM2AIP1, FAM13A, HDHD2, PTPMT1, OGT, XPOT, COIL, UBE2J1, VPS45, MEIS1, PMM1, PNPLA2, MADD, VASP, ULBP1, ARF6, MPDU1, CNPY2, IL17RC, BMP2K, TRIM25, SIDT2, OSGIN2,
CCS, COQ4, ACTN4, TK2, MTFR2, APOO, TAF15, ABHD5, TDP1, TPD52L2, ACLY, SHMT2, STXBP4, ABRAXAS1, MCM3AP, ERRFI1, RINT1, TIMM50, VAMP8, ELP6, BATF2, NF1, TNRC6B, IL15RA, LOC100506713,
SNORD76, TATDN1, FARS2, SH3GLB1, NEDD8-MDP1, DDX17, RTL8A, TP53BP2, SPHK2, WDR36, CNOT6, TOP2B, BBS4, CDC26, ABCD4, DHX40, RANGAP1, MIR3178, RAD1, LOC100505666, GFOD2, RASA2, XPO5, RSU1, PHF12,
METTL15, PHF19, EEF1G, LCORL, ENDOD1, LEO1, AUP1, NUDT7, TSNAXIP1, ZNF514, SLC9A5, RTL10, LSM4, RBM34, POGZ, C14orf39, KISS1R, YTHDC2, COX7B, RHAG, ACCS, TRMT13, GSTA4, AHDC1, EEF2K,
SH3GL1, ZEB1-AS1, VAMP1, STAT5A, RCN2, INKA2, PPP1CA, ATP5ME, CREG1, IRF3, EOLA1, GON7, LIG3, ZNF638, LIN7C, HM13, BSG, DFFA, LRSAM1, ZC3H12A, POLDIP3, EIF2S2, SLC1A4, MTFR1L, AFG2B,
RPS9, TRMT44, SNAI1, LOC143666, ADAMTS3, NSL1, MAST2, BMI1, ZNF3, TIGD5, CEP83, AHCYL2, LETMD1, KRT3, H2AC25, HCFC1, KMT5C, QTRT1, MCRS1, TMEM116, HAUS8, FBXO21, IQCB1, FANCI, CD55,
SDAD1, PANK4, CIAPIN1, TSNAX-DISC1, GMPR, CCDC7, CKS2, TCEANC2, RCHY1, KMT5A, KLHL18, TRMT2A, ACY1, EBAG9, ING3, TEC, ARHGAP19-SLIT1, TMEM74, ERLEC1, TIMM13, RSRP1, HIGD1A, MIR4738, DOCK11, GYS1,
NAPA, ZNF576, ZNF37A, PHKA2, FEM1B, UBE3A, CD59, MIR4505, YES1, H2AC6, ADPRM, LOC644656, WDFY3, XPC, SOD1, TXLNA, FEM1C, CARD8-AS1, MCM7, TRIM23, PTER, TBCE, BPTF, COX11, PWP1,
HLTF, RNF6, PHAF1, PROCA1, TUBD1, LSM5, PELI1, EIF4A3, CCT6A2P, PLS1, TRAF6, ANKRD37, NCDN, IGFBP4, SELENOH, STT3B, SAP18, ZNF20, HSPE1-MOB4, RBM38, MIR7-3, G3BP1, CREM, DPH3, NCAPH,
ZFP91-CNTF, TET2, ZNF182, SLC25A13, SERTAD1, CRADD, PDK1, ABHD14A-ACY1, TMEM43, CEP290, LYPLA1, MRPL16, PNO1, H2AC20, PUM1, LRRCC1, FGGY, ANXA1, TFB2M, ZNF267, DOLPP1, PLIN2, RPS25, FAM219B, TSLIG1,
SLC38A1, BBS10, UBR1, EIF3E, LOC644961, RANBP3, NUP98, PFAS, ZBTB7A, FOXP1, ATP6V1A, LRTOMT, CASP10, LTN1
